Organism: Homo sapiens
Source: Probes & Drugs

Targets (8):
- CASP1 (caspase 1): biochemical pActivity 4.5
- CASP7 (caspase 7): biochemical pActivity 4.6
- CYP3A4 (cytochrome P450 family 3 subfamily A member 4): biochemical pActivity 5.6
- KDM4E (lysine demethylase 4E): biochemical pActivity 4.55
- LMNA (lamin A/C): biochemical pActivity 4.95
- MAPT (microtubule associated protein tau): biochemical pActivity 5.15
- RORC (RAR related orphan receptor C): biochemical pActivity 5.55
- TP53 (tumor protein p53): biochemical pActivity 4.8

Compound: QUERCETIN 5,7,3',4'-TETRAMETHYL ETHER
